# GLI3 is processed to GLI3R by the proteasome

Organism: Rattus norvegicus
Source: Reactome, Enrichment Map gene sets
Note: members projected from human orthologs

Genes (46):
Prkacb, Psmc3, Psmd7, Psma7, Csnk1a1, Psmd2, Psmd1, Psma6, Gsk3b, Ubbl1, Skp1, Psmb3, Psmb5, Rps27a, Psmc4, Psma1, Psmb6, Psmd6, Btrc, Psmd13, Psmd14, Adrm1, Psmb1, Ubb, Psmc1,
Psmc2, Sufu, Gli3, Psmd3, Psmb7, Psmb2, Cul1, Psma5, Prkaca, Psma2, Psmb4, Psma3, Psmd11, Psmb6l1, Psmc6, Rbx1, Ubc, Psmd8, Psmc5, Psma4, Psmd12

Identifier: R-RNO-5610785.1
